TG(18:0/20:5(5Z,8Z,11Z,14Z,17Z)/22:5(7Z,10Z,13Z,16Z,19Z))
Homo sapiens, Harmonizome dataset HMDB Metabolites of Enzymes

Link: http://www.hmdb.ca/metabolites/HMDB45394
Set type: metabolite
Association: protein-metabolite associations by manual literature curation
Measurement: association by literature curation

Genes (34):
APOC3, APOE, DGAT1, PNPLA3, PLB1, MOGAT2, DGAT2, CES1, SLC27A1, APOA4, LIPG, MOGAT1, PNLIPRP2, CETP, CPT1A, P4HB, PNLIPRP1, APOB, LIPF, APOA5, CPT1B, LIPC, MGLL, CPT2, MOGAT3,
PNPLA4, LIPE, CEL, LPL, CD36, MTTP, LIPA, APOA1, PNLIP
